GO term: costamere
Species: Xenopus tropicalis
Database: Gene Ontology annotations
Description: Regular periodic sub membranous arrays of vinculin in skeletal and cardiac muscle cells, these arrays link Z-discs to the sarcolemma and are associated with links to extracellular matrix.
Identifier: GO:0043034
Parent terms: is a cellular anatomical structure; part of myofibril
Aspect: cellular component
Evidence codes: IBA biological aspect of ancestor

Genes annotated directly (2):
- smpx (small muscle protein X-linked): is active in, IBA
- synm (synemin): is active in, IBA
